Organism: Xenopus laevis
Source: Gene Ontology annotations
Aspect: cellular component
Evidence codes: ISS sequence or structural similarity

Genes annotated directly (1):
- ercc4.L (excision repair cross-complementation group 4 L homeolog): part of, ISS

GO term: nucleotide-excision repair factor 1 complex
One of several protein complexes involved in nucleotide-excision repair; possesses DNA damage recognition and endodeoxynuclease activities. In S. cerevisiae, it is composed of Rad1p, Rad10p, and Rad14p; in human the subunits are ERCC4/XPF, ERCC1 and XPA, respectively.
Identifier: GO:0000110
Synonyms: NEF1 complex; XPA-ERCC1-ERCC4 complex
Parent terms: is a nucleotide-excision repair complex
